# Leukocytosis

Organism: Homo sapiens
Source: Harmonizome dataset CTD Gene-Disease Associations
Set type: disease
Association: gene-disease associations by manual literature curation
Measurement: association by literature curation

An abnormal increase in the number of leukocytes in the blood. (Human Phenotype Ontology, HP_0001974)

Genes (486):
IL1B, CSF3R, IL6, CASP3, TNF, BAX, CAT, CCL2, FAS, CXCL8, CFLAR, BCL2, NFKB1, IL10, MPO, JUN, DUSP1, CCL3, COL1A1, VCAM1, FOS, NOS2, IL2, VEGFA, DDIT3,
PARP1, NR3C1, IFNG, TP53, CDKN1A, BCL2L1, IL1A, CCND1, CTNNB1, AGT, TIMP1, CRYAB, HGF, CTSB, CASP8, HMOX1, PPARG, NFKBIA, TGFB1, SOD1, EGR1, IGFBP3, RELA, SOD2, PLA2G4A,
ICAM1, GSK3B, ABCC3, SPP1, MMP9, FASLG, IL4, AKT1, IL1RN, XIAP, GSR, MAPK8, SNCA, MMP13, IL12A, MAPK3, BTG2, PDE4B, BHLHE40, BID, CYCS, POSTN, TNFRSF10B, MMP14, GSTP1,
FOSB, NR4A2, MAPK14, IGF1, SELP, ABCC1, TNFRSF1A, HBEGF, ATP2A2, PRKCE, SELL, CXCL1, JUNB, ANXA2, EGFR, MMP2, NPPB, MAP2K2, PECAM1, CLU, CYP3A4, ANGPTL4, RRM2, GADD45A, CDC25A,
MAPK1, COL3A1, PPP1R15A, ALDH1A1, HSPA5, CCNB1, TH, ABCC2, TAC1, TNFSF10, F3, CXCR4, XBP1, E2F1, GSTM1, SERPINB2, ID2, PTGS1, APP, SERPINE1, CD44, TIMP2, MMP3, STAT3, ABCB1,
IL12B, CSF2, ABCB11, EIF2AK3, NFE2L2, DNAJB1, MBP, NR4A1, CEBPA, GNAS, GPX1, PPP2CA, CYP1A2, CASP9, LDLR, RELN, EGR2, CALCA, TJP1, SPARC, S100A9, SLC22A2, LEP, MAP2K1, CCL20,
CYP1A1, FGR, OLR1, MYH6, GDF15, IL18, TOP2A, PLAT, PRKCB, S100A8, GPM6A, XDH, CDKN1B, TFRC, CCNG1, CEBPB, HDC, EFNA1, EIF2A, IRS1, ODC1, CSF3, CCND3, PLCB1, ABCG2,
MYC, NPY, VEGFC, LPL, PTGS2, ME1, SLC22A7, CXCL10, PCNA, IKBKB, CCND2, PPBP, PRL, ASL, ATF4, CAV1, TF, POU2F1, EDN1, FABP4, SLC22A5, ATF3, CRHBP, CDK5, STAT5B,
FOSL1, IGFBP2, AIFM1, S100A4, UGT1A1, CP, CREM, CASP1, IL13, ABCC4, F2, NRP1, UBE2C, HPGD, THRA, GOT1, CCL22, CDKN1C, ABCA1, NQO2, TAGLN, AQP3, PRKCA, SLC16A3, TFF3,
GUCY1B1, GRIA2, SFRP2, CRP, FNDC5, IL1R1, MKI67, BIRC5, CASP7, HSPA8, CCN2, CYP1B1, CD36, PPARD, CES2, GAPDH, H2AX, SBSPON, ITGA2, BAD, CASP2, APOE, STAT1, GJA1, BNIP3,
NPPA, TNFSF11, S100A11, CA2, TIMP3, TNFRSF11B, DAB2, BIK, EPHX2, REL, CYBA, CYBB, PPARGC1A, LAMC2, SLC14A2, SLA, SCD, TLR2, GADD45B, RGS16, TGIF1, BCL2L11, ADAMTS4, CDK4, GLS,
FASN, NREP, CDH1, HSPA1A, GRIK2, SRXN1, HSPB1, CCNB2, CTSK, POR, HIF1A, TENT5C, NPTX2, RGS4, SLC2A4, EDNRB, CCNE1, COL14A1, TOM1L1, EIF4EBP1, MAOA, WEE1, PLA2G1B, SOCS3, PFKFB3,
CFB, GRIA1, CNR1, NCF1, CCNA2, SGK1, NUPR1, COLEC12, KLF5, ADAMTS1, MMP7, NR1I3, AKT2, IGFBP4, ALB, LCN2, FOSL2, ABL1, DDR2, GDNF, EZR, PTK2B, CKS2, ATM, SAT1,
KCTD12, ADAMTS5, COX17, TANK, BST2, IL6ST, HADH, EEF1A1, NCF2, HTR2C, CCR6, TNFRSF11A, UCHL1, ARHGAP9, JAK1, GAP43, CYP2C9, COL1A2, MYH7, BUB1B, H4C16, GIMAP5, DHCR24, CYP26A1, CXCL5,
ATP1A1, COTL1, ENC1, TFAP2A, GZMA, GLI2, NKX6-2, NEFH, HSPB6, DSC2, BTG1, KLF4, ADRB2, TSC22D3, G0S2, HSPD1, ALDOA, TNFRSF1B, PRDM8, BIRC3, OCLN, HPN, SLC5A3, NAB2, DNAJB9,
CITED2, BCAR3, TNFSF15, SLC22A1, ARL6IP5, PCDH7, GSTT1, PDPK1, SPON1, NME2, CBR1, INHBA, SLCO1B3, LYVE1, ITGB2, AQP1, ADORA3, MMP1, SPON2, PCSK5, FKBP5, OXTR, RYR2, PTEN, RPS6KA1,
BACH1, SOX17, IRF1, CARD9, LOX, VIM, RB1, JUND, RPS6, LGALS3, FBLN1, CEBPD, AFDN, VAV1, FRAS1, HSPH1, CYP2E1, GABRA1, PLTP, OSMR, LPAR1, RSAD2, CASP6, MDM2, ASAH1,
RAD51, ZFPM2, SYT5, OSBPL10, SYNPO2, IL23A, TEK, MAP2K4, DUSP10, BBC3, NR2F2, RUNX1, H1-2, MXD1, BCL3, TNNI3, PPP1R12A, MUC1, COL6A1, PAX6, APLNR, SPATS2L, MYL4, SLC16A11, SLC7A11,
GUCY1A1, ECHS1, PRDX1, PTGER3, PDE8B, YWHAE, KRT8, ITGAM, MAPK9, ANXA1, PYGL, EGF, C3AR1, EFNB3, NQO1, PRICKLE2, ALDH1A2, NDRG2, ZEB1, CKM, MEF2C, PTX3, PPARA, CD40LG, HSP90B1,
VDR, CCNA1, CAPN1, PPP3CA, CDK2, SLC29A1, ALOX5AP, PRC1, KITLG, ISG15, FN1

Link: http://ctdbase.org/detail.go?type=disease&acc=MESH:D007964
